# squamous cell carcinoma cell line

Organism: Homo sapiens
Source: Harmonizome dataset TISSUES Text-mining Tissue Protein Expression Evidence Scores
Set type: tissue
Association: protein-tissue associations from automated text-mining of biomedical literature
Measurement: association by text-mining

Genes (1089):
TP53, EGFR, CA9, OR2AG1, CCND1, CDH1, MMP2, CASP3, AKT1, MMP9, BAX, ANXA5, CDKN1A, CDKN2A, STAT3, BIRC5, BCL2L1, LTO1, ONECUT3, CASP8, PTGS2, VEGFC, CCNB1, CD44, NAA10,
BSG, JUN, VPS35L, MTOR, CTTN, IVL, HRAS, UBE3A, FGFBP1, HIF1A, TNFSF10, CASP9, ATM, PLAU, LY6D, MRPS28, DSG3, MMP7, RARB, TMED5, CDK2, FN1, DELEC1, FHIT, MRPL21,
FANCE, SERPINB4, TNRC6C, CDH2, TGFB1, VOPP1, GALR1, LIN54, ERBB2, MMP1, PTEN, FPGS, PIK3CA, TIMP2, TERT, CDK4, MET, VEGFA, CCL23, NOL7, H2AX, PRTFDC1, RB1, CXCL14, MED12L,
CFAP251, PCNA, CIP2A, ASS1, CDK6, NANOG, TATDN2, HDAC9, MMP14, CDC25C, MIA2, CCNA1, ABCG2, RASSF1, MDM2, LOXL4, MIR21, TRIM7, RARS1, ZNF254, COMMD9, CMTM5, EIF4A2, FANCF, CHEK1,
DCAF11, CDKN1B, BMI1, BIRC2, TNF, PA2G4, NIPBL, MCRIP2, MIR31, ETV4, SRC, MAPK3, MRPL11, PARP1, PRDM5, NFKBIA, SMAD4, ING5, AREG, IGF1R, YIF1A, NOTCH1, IL1A, CENPH, PXN,
MCL1, TRAPPC10, SKP2, PSMB4, HSP90AA1, NUP210, SERPINB3, BCL2, CYLC1, MIR107, IFNA1, SASH1, CACNG8, FASLG, TWIST1, FABP5, CRABP2, GALR2, IL6, LONP1, ZEB1, XIAP, PDPN, MIR137, ERBB3,
FGF2, TIMP1, TYMS, PRKDC, OGFR, JUP, EXOC4, FAM168A, ENDOG, ABCB1, RAC1, FAXDC2, SRSF1, PSMD1, PNRC1, EZH2, SOX2, BPIFB2, CDC25A, FAM162A, MTDH, CSMD1, TMCC1, HOXD10, WEE1,
COL17A1, MMP13, DNTT, ATP2C1, MIR100, DSG2, ZMAT3, COL18A1, RAC3, RASSF2, FOS, RBP2, MIR197, ATP23, RNF144B, ILK, SBNO2, TGFBR2, DOCK10, CASP10, MAPK8, CLUH, CHFR, ABCC5, KDR,
ALS2CL, CDCA2, S100A2, DICER1, TKTL1, ROBO1, SLC2A1, DIABLO, LDOC1, LGALS1, ZHX2, CAB39L, KDM5A, PLK1, PTK2, MMP25, DCUN1D1, ISCA2, KRT10, PTHLH, PSMB10, GNG7, DNMT1, SF3B2, IGFBP3,
ST14, LY6H, HYAL3, GP5, CXCL8, DHFR, TPD52L2, XRCC6, APIP, STAT1, BTC, RELA, TGM3, TAGLN2, SF3B1, NT5C3A, PDCD4, TGFBR1, IRF1, MAGED4B, MAGED4, MPDZ, BIRC3, CDK1, PLXNB1,
NRAS, FGF3, RASSF10, HSP90B1, NDRG1, E2F6, TLR3, LOX, VSNL1, AURKA, PPFIA1, CD46, HLA-C, CAT, EREG, B3GNT7, CCNL1, NBN, ZNF195, S100A4, HLA-B, COQ6, C1QBP, CXADR, CYP26A1,
FANCA, EPCAM, SERPINB1, CXCL12, ANO1, KRAS, POLR1C, KRT14, IL2, EVI5, POT1, BECN1, ZEB2, NINL, UBE2C, MMP8, E2F7, DDX11L8, SKOR2, CAGE1, SNAI2, ERBB4, MYBL2, MIA3, CD55,
TUSC2, TUBB4B, GPR65, FGFR2, ANXA1, MAL, PRKCD, DUSP4, IRX1, CCND2, DROSHA, FLT1, ICAM1, MIR17, VANGL1, SEMA4D, DSG1, MTA1, TNFRSF10B, PIN1, JUND, CHAC1, WWOX, DSP, SRCAP,
PI16, CALU, GLIS1, YY1, MICB, TOP1, AKR1C3, CDC27, TYMP, MIR27B, HLA-A, PTPA, PHLDA1, DOC2B, CADM2, MIR4315-2, MIR4315-1, ATF3, TAPBP, MIR133B, FGF1, XRCC3, G3BP1, CD109, FGF7,
FJX1, HGF, BCL2L11, CD59, SP1, IFITM1, MIR346, MCC, RECQL, LRIG1, LIMD1, COL19A1, HOXD11, CAV1, GET3, DUSP6, PYM1, TSPO, CENPF, DAPK1, CHKA, BLCAP, LGALS8, RAD51D, EBF3,
FANCM, DCAF1, NEK9, IL1B, ARPC5, TSHZ3, CDC23, LGALS7B, EPS8, GLB1, CDC42, ERCC1, ATG5, IGF1, MIA, BRCA1, RAD51, TPX2, CDH13, MYCN, KDM4C, NEDD9, HOXA6, HBEGF, TRIM16,
LOXL2, TRAF5, SFRP2, DEFB1, ING1, EPB41L3, HOXC8, GSTP1, PDCD11, TNC, DES, PLCG1, SPHK1, DIRAS3, SHH, SBF1, FNBP1, FAT1, PIAS3, MMP26, GALNT2, TRIM33, FANCC, MAP4, LAMB3,
UXT, FLT4, MAP2, MIR10B, ABCD4, KLK10, MAP3K3, JAK1, DDX11, GADD45A, MRE11, CXCR2, AGRN, RPS27, MAP3K7, NOTCH2NLA, TGM1, LDHA, CCT6A, NOTCH2, SKIL, LOC102724852, FOSL1, FADD, KPNB1,
PHOX2A, GSTA4, IKBKB, TBX1, PPARG, E2F4, S100A14, TRIM29, YES1, AIFM1, PTGS1, KIF15, TADA3, EIF4A1, MMP10, BLOC1S2, MDC1, ASAH1, DDIT3, ARL3, MAGEB2, GSTM2, GML, LAMC2, MAP1LC3B,
MIR203A, PRKAA2, MMP21, MAPK7, HOXA11, SMG1, CRABP1, HOXC5, USP22, CLDN7, FSCN3, LIN7C, VEGFB, BATF2, VAV2, STK11, AGER, SPINT1, FANCL, ITPKA, TDP2, CCL20, DBH, PPP2R1B, FSCN2,
UBE2S, RIPK1, CCNB2, ADAM17, SEBOX, LY6K, KRT19, HOPX, CA10, GSTA3, GBP2, GSTA2, PROM1, CEP55, MICA, YAP1, MIR184, RPS8, GSTA1, DUS2, HRH1, KLRK1, KALRN, HECA, DSC2,
CD24, SEC62, MMP3, H3-7, CLPTM1L, LASP1, CNTLN, EP400, ABCC10, HELLS, UBE2E3, PCCA, H3-3B, H3-3A, COL12A1, SOD2, F2, TNFRSF10A, SFRP4, MIR130B, TP63, EPAS1, ALX1, RPS6KB1, PPIB,
SPRR2A, IGF2BP3, PKP4, SUN1, MSN, DEFB4A, TLR4, DLEC1, ZNF410, SYNE1, MIR181C, API5, MIR222, ZYX, CSF2, USP4, TP73, TRIP6, PLK2, DGCR8, RHOA, HNRNPL, AK3, CRADD, RPL5,
MIR210, PPOX, KDM4B, CPOX, PLCE1, BAG1, NQO1, CGB7, GCAT, POR, CGB5, MIR19A, CGB3, CGB8, CLDN1, FPR3, RNGTT, ETS1, NDUFA13, EGFL7, FLG, CER1, RALB, FNDC5, CCNE1,
CTSL, TRPM7, BMF, MIR185, FUCA1, RGS1, ELAVL3, VPS72, ITGA6, SCGB1D1, MT4, IL17C, KIF2C, IFIT3, TPD52, TLN1, HOXA5, GPR39, WWP1, CD276, TRIM28, MTUS1, ALDOA, CFH, RLN1,
ME3, TRIM44, PEBP1, XAF1, PTK6, ADO, ZNF222, RAD21, SUV39H1, MIR25, PTTG1, CAPNS1, MIR93, SFN, JDP2, ARF1, BBC3, SLC43A2, FBXO32, NEU2, EP300, NPHS1, RND3, AK6, ST13,
FLOT1, LAMC1, FPR2, AATF, SULF2, FPR1, MUC5B, HNMT, HSF2, LAMB2, IFIT1, ARHGEF16, MYH10, PTPN13, CCL17, MUC4, FECH, PNMT, CASP2, LIMK1, MAP3K1, MTAP, ADORA2A, LRRC38, MPP3,
RACK1, COPS5, TOP2A, TJP1, PCLAF, CXCL3, KIFC1, AQP8, AKAP4, SIX1, HPN, CD48, GPX2, SET, CDKN1C, FSCN1, GART, MVP, HDAC5, SLC52A3, LSS, ITIH3, MACC1, GAPDH, LIN9,
IL4R, BMP6, PRDM14, FBXW7, TPT1, TNFRSF11B, MAU2, SERPINB6, HSP90AB1, PRIMA1, S100A7, HACD3, TSKU, GUK1, IGKV3-20, TDP1, TXNRD1, HDAC1, MIR145, HOXC10, FDFT1, SPAM1, ISG15, IGFBP5, DNM2,
HGFAC, LGALS7, HOXD8, IRX4, HOXD12, CSNK2B, MAPK14, IGHV3-30, UROD, IL2RG, IFNAR2, SEPTIN4, RBBP4, SAA2, CDC25B, HOXC13, CBX3, CST6, LTBP3, FOXP1, PDIA6, TNFRSF18, ACYP1, CHPF, SCX,
LTBP2, MAML1, VIP, KLK6, CFB, MELK, IL13, TSPAN1, ZBTB7A, TAC1, CTSS, RAD9A, GP6, RCC1, DUSP3, CCNK, GPRC5A, DPT, TEP1, TNPO3, PHB1, NHERF1, MCPH1, NCR1, COL4A1,
LGALS3BP, FDPS, C1R, PTGDS, SLC25A16, KLK13, ECT2, KRT1, TRIM37, MCM7, TUBB2A, RRM2B, RUNX3, AKAP9, DNAJB1, ATR, ODF1, PADI2, DLL4, NTSR1, SLC12A7, RIPK3, CDK2AP1, ILF3, RAPH1,
SOS1, HMBS, RPTOR, QPCT, DAXX, LAMA2, KRT18, C1S, RIOX2, IGFBP6, RAB10, FGF4, HK2, ALPG, ALPL, ALPP, S100A8, IL22, IRX3, PKN1, SMO, ROCK1, ARHGAP5, CXCL5, AURKB,
CTNNB1, LGALS3, FOXO1, PRF1, NUCLEOLIN, GDF15, CTSB, CASP7, TUBB, MZF1, LCN2, CBR3, PARP2, ITGA2, MAGEA10, HINT1, MUC2, ATP7A, FERMT1, NRG1, AXL, ADAM10, SIAE, SLC12A6, PRSS1,
CXCR5, RAB5A, CD83, ARHGEF12, DNASE1, DOCK8, GZMB, S100A9, PAX1, IFNB1, TMEFF2, RIPK4, CCL27, AHRR, E2F5, SPINK1, HBD, FNDC3A, H2AC20, H2AC18, H2AC19, CLDN4, PAK1, CBARP, HES1,
SUZ12, PDCD1LG2, KL, PLOD2, IL23R, SYCP3, CLDN6, STX1A, AICDA, LEPR, HSF1, MMP16, CXCR1, CAPN10, MECOM, TPM3, TUBA1A, KLF10, HAND1, HPSE, HOXB7, IGF2, SDC1, S1PR5, LDHAL6B,
TNFSF13B, ARHGEF7, GLIS2, SIAH1, EEF2, DYNLRB1, HOXA13, CD248, NF1, SIX2, GRB10, HBB, MAPK1, CSTA, PLA2G4A, TDG, XRCC4, BAK1, PRNP, CADM1, MUC1, PKLR, PAOX, HMGB2, CRHR1,
CSPG5, SMAD3, ITGAV, LDHAL6A, KRT15, HTR1B, CCR3, PRDM2, C19orf48P, CCR8, LAP3, PKM, HTR2C, ACTB, ESAM, PDYN, ACTG1, ENGASE, ELANE, PRDM16, TFPI2, ID4, ENPEP, CHGB, CTSK,
NME1-NME2, NDN, AMACR, PSEN1, S1PR3, DAP, DSC3, NDUFS3, MAPT, CYP1A1, DCN, RRM1, WNT2, PPARA, CCN2, IARS1, PDHX, FBN2, S1PR2, FLT3, CYP2E1, HSPA8, LDHB, MAPK9, ALDH1A1,
SLC1A1, HBA1, RELN, NME2, KCNA1, LDHC, HBA2, MYO6, RET, CD274, ICAM2, CYP2C9, IRF3, SLC6A2, NPS, DEFB104B, TXN, FGFR3, HPGDS, MTNR1A, PDXK, CD69, HOXB6, CDX2, RNF8,
IL11, RALA, SPTA1, LOXL3, CCL22, RHOBTB2, ASCL1, NGF, PKP1, MLANA, FANCD2, HDAC2, JAK2, ROBO3, TPM1, BRIP1, MPEG1, COX5B, CNTN1, XCR1, CASP14, GOLPH3, CBL, LPAR5, TLX1,
HAX1, HSPA4, S1PR1, SLPI, CXCL9, HOXB3, PPP1R13L, STIP1, WNT7A, NPM1, TH, HBP1, LPAR4, ICAM3, HOXB2, SFRP5, DEFB103B, HMMR, NEIL1, CSN1S1, ABCC3, SIK1, ZNF35, CREBBP, SLC15A3,
SDC2, JAK3, PRDX5, AGO2, ATF4, XCL1, HOXB5, BCL2A1, KRT17, CFLAR, ASAP1, CCR1, CXCL13, IFI16, CD40LG, G0S2, ANG, RAC2, GABBR1, CHAT, DTNBP1, CALCA, SAA1, BCL2L2, PTCH1,
DOCK1, TBP, GAB1, NOTCH3, GAGE1, CRNN, ANXA4, EIF4E, BIRC7, SMAD2, CXCR4, CD5, SIRT1, ABCA3
